childhood acute lymphocytic leukemia
Rattus norvegicus, Rat Genome Database disease ontology annotations

An acute lymphocytic leukemia occurring during childhood.

Identifier: DOID:0080144
Synonyms: childhood acute lymphoblastic leukemia; childhood ALL
Parent terms: is a childhood leukemia; is a acute lymphoblastic leukemia
Child terms with annotated genes: childhood B-cell acute lymphoblastic leukemia (1)
Evidence codes: ISO sequence orthology

Genes annotated directly (2):
- Ctcf (CCCTC-binding factor): disease progression, ISO PMID:24393203
- Tes (testin LIM domain protein): ISO PMID:20573277

Further genes annotated to more specific terms (1):
Gata3
